Organism: Homo sapiens
Source: Enrichr library Rare Diseases AutoRIF Gene Lists
Set type: genes associated with a disease
Resource: https://amp.pharm.mssm.edu/geneshot/

Genes (20):
REEP1, HINT1, EDNRB, NDRG1, NUCLEOLIN, COIL, PMP22, DYNC1H1, VILL, MYC, POLE, MFN2, SOX10, SMN1, TRPV4, CIC, BICD2, CNTNAP1, GJB1, CIMAP3

Set: Neuropathy congenital with arthrogryposis multiplex
